Disease: coenzyme Q10 deficiency disease
Species: Xenopus tropicalis
Database: Alliance of Genome Resources disease annotations
Description: A mitochondrial metabolism disease that is characterized by a deficiency of CoQ10 resulting from reduced biosynthesis.
Identifier: DOID:0050730
Synonyms: coenzyme Q deficiency; CoQ Deficiency; primary coenzyme Q10 deficiency; primary CoQ10 deficiency; ubiquinone deficiency
Parent terms: is a mitochondrial metabolism disease; is a Ataxia; is a Muscle Weakness
Child terms with annotated genes: primary coenzyme Q10 deficiency 1 (1); primary coenzyme Q10 deficiency 2 (1); primary coenzyme Q10 deficiency 3 (1); primary coenzyme Q10 deficiency 4 (2); primary coenzyme Q10 deficiency 5 (1); primary coenzyme Q10 deficiency 6 (1); primary coenzyme Q10 deficiency 7 (1); primary coenzyme Q10 deficiency 8 (1); primary coenzyme Q10 deficiency 9 (1)
Evidence codes: IEA electronic annotation

Associated genes (7):
- coq8b (coenzyme Q8B): implicated via orthology, IEA based on COQ8 (Sce), Coq8 (Dme)
- coq4 (coenzyme Q4): implicated via orthology, IEA based on COQ4 (Sce)
- coq8a (coenzyme Q8A): implicated via orthology, IEA based on COQ8 (Sce), Coq8 (Dme)
- pdss2 (decaprenyl diphosphate synthase subunit 2): implicated via orthology, IEA based on Pdss2 (Mmu)
- coq9 (coenzyme Q9): implicated via orthology, IEA based on COQ9 (Sce), Coq9 (Mmu)
- coq5 (coenzyme Q5, methyltransferase): implicated via orthology, IEA based on COQ5 (Sce)
- coq2 (coenzyme Q2 4-hydroxybenzoate polyprenyltransferase): implicated via orthology, IEA based on COQ2 (Sce)

Further genes annotated to more specific terms (3):
coq6 pdss1 coq7
